# CSNK2A1 (casein kinase 2 alpha 1)

Organism: Homo sapiens
Source: KEA3, PhosD.All library
Content: substrates predicted by PhosD

Predicted substrates (2972):
ABCA1, ABCA12, ABCA5, ABCB11, ABCC4, ABCC6, ABCC9, ABCD3, ABCF1, ABCF3, ABCG8, ABI1, ABI3, ABI3BP, ABL1, ABL2, ABR, ACACA, ACIN1, ACLY, ACTN1, ACTN2, ACTN4, ACVR1, ACVR1B,
ACVR2A, ACVRL1, ADAM10, ADAM12, ADAM15, ADAM17, ADAM22, ADAM9, ADAP1, ADAR, ADNP, ADNP2, AFAP1, AFAP1L2, AFDN, AHI1, AHNAK, AHR, AHRR, AIMP2, AIP, AIPL1, AIRE, AJUBA, AKAP1,
AKAP13, AKAP17A, AKAP8, AKT1, AKT2, AKT3, AKTIP, ALCAM, ALK, ALPK1, ALS2, ALYREF, AMFR, AMHR2, AMPH, ANAPC10, ANAPC2, ANAPC4, ANAPC5, ANAPC7, ANK1, ANK2, ANKEF1, ANKIB1, ANKMY2,
ANKRD1, ANKRD11, ANKRD12, ANKRD2, ANKRD28, ANKRD40, ANP32A, ANP32B, AP1B1, AP1G1, AP1G2, AP2A1, AP2A2, AP2B1, AP3B1, AP3B2, AP3D1, APAF1, APBA1, APBA2, APBA3, APBB1, APC, APC2, APCS,
APLF, APLP2, APOH, APP, APPL1, APTX, AR, ARAF, ARAP1, AREL1, ARFGEF1, ARHGAP1, ARHGAP12, ARHGAP15, ARHGAP17, ARHGAP21, ARHGAP23, ARHGAP26, ARHGAP29, ARHGAP32, ARHGAP35, ARHGAP9, ARHGDIA, ARHGEF10L, ARHGEF11,
ARHGEF12, ARHGEF15, ARHGEF17, ARHGEF18, ARHGEF2, ARHGEF5, ARHGEF6, ARHGEF7, ARID1A, ARID1B, ARID2, ARID4A, ARID4B, ARIH2, ARMC10, ARMC5, ARMC6, ARMC8, ARMCX3, ARNT, ARNT2, ARPC1B, ARR3, ARRB1, ARRB2,
ASAP1, ASB1, ASB10, ASB12, ASB13, ASB15, ASB17, ASB2, ASB3, ASB4, ASB6, ASB7, ASCC1, ASCC3, ASPM, ASPSCR1, ATAD2, ATAD3A, ATF1, ATF2, ATF3, ATF4, ATF6, ATF7, ATF7IP,
ATM, ATP12A, ATP13A2, ATP1A1, ATP2A1, ATP2A2, ATP2B1, ATP4A, ATP5F1B, ATP6V1H, ATP9A, ATR, ATXN10, ATXN7, AURKA, AURKB, AURKC, AXIN1, AXIN2, AXL, AZGP1, BACH1, BACH2, BAIAP2, BAIAP2L1,
BARD1, BARHL1, BARX2, BATF, BATF3, BAZ1A, BAZ1B, BAZ2A, BBS7, BBX, BCAR1, BCAR3, BCL10, BCL11A, BCL11B, BCL3, BCL6, BCL6B, BCOR, BCR, BDP1, BHLHE41, BIN1, BIRC2, BIRC3,
BIRC6, BLK, BLM, BMAL1, BMI1, BMP1, BMP2K, BMPR1A, BMX, BOC, BOP1, BPTF, BRAF, BRAP, BRCA1, BRD3, BRD7, BRD8, BRSK2, BSG, BSN, BTAF1, BTBD2, BTK, BTRC,
BUB1, BUB1B, BUB3, C1R, C1S, CAB39, CAB39L, CABIN1, CACNB1, CACYBP, CAD, CALR, CALU, CAMK1, CAMK1G, CAMK2A, CAMK2B, CAMK2D, CAMK2G, CAMK4, CAMKK1, CAMKK2, CAMKV, CAMSAP1, CAMSAP2,
CAMTA2, CAND1, CANX, CAPN1, CAPN2, CAPNS1, CARD11, CARD9, CARHSP1, CASP1, CASP10, CASP14, CASP2, CASP3, CASP4, CASP5, CASP6, CASP7, CASP8, CASP8AP2, CASP9, CASQ2, CBL, CBLB, CBLC,
CBLL1, CBX1, CBX2, CBX3, CBX4, CBX5, CBX6, CBX7, CBX8, CC2D1A, CCAR1, CCN1, CCN5, CCNF, CD19, CD2, CD2AP, CD3E, CD4, CD48, CD5, CD6, CD7, CD79A, CD79B,
CD8A, CDC14B, CDC16, CDC20, CDC23, CDC25A, CDC25B, CDC27, CDC34, CDC37, CDC37L1, CDC42EP3, CDC42EP4, CDC5L, CDC6, CDH1, CDH10, CDH11, CDH15, CDH16, CDH17, CDH18, CDH2, CDH24, CDH3,
CDH5, CDH6, CDH7, CDH8, CDH9, CDK1, CDK10, CDK11A, CDK11B, CDK13, CDK14, CDK15, CDK18, CDK2, CDK3, CDK4, CDK5, CDK6, CDK7, CDK8, CDK9, CDKL1, CDKL3, CDKN2A, CDKN2C,
CDON, CDYL, CEBPA, CEBPB, CEBPD, CEBPE, CEBPG, CEBPZ, CELF1, CELF3, CENPB, CENPE, CEP170, CEP350, CEP70, CERS2, CFH, CFL1, CFL2, CFLAR, CFTR, CHAF1B, CHAMP1, CHD1, CHD1L,
CHD3, CHD4, CHD5, CHD7, CHD8, CHD9, CHEK1, CHEK2, CHERP, CHFR, CHL1, CHN2, CHORDC1, CHTF18, CHUK, CIAO1, CIB1, CILK1, CIP2A, CIRBP, CLASP2, CLIC1, CLIC4, CLIC5, CLIP1,
CLIP2, CLIP4, CLK1, CLK2, CLK3, CLK4, CLOCK, CLTC, CLTCL1, CMTM3, CMTM5, CMYA5, CNBP, CNOT9, CNTN1, CNTN2, COA7, COL15A1, COP1, COPA, COPB1, COPB2, COPE, COPG1, COPG2,
COPS2, COPS3, COPS4, CORO1B, CORO1C, CORO2A, CORO7, COTL1, CPNE1, CPNE3, CPNE4, CPNE7, CPSF4, CPSF6, CPSF7, CR2, CRADD, CREB1, CREB3, CREB3L1, CREB3L3, CREB3L4, CREB5, CREBBP, CREBZF,
CREM, CRIP2, CRK, CRKL, CRLF3, CRNKL1, CRP, CRTAP, CRYAB, CSE1L, CSF1R, CSF2RB, CSK, CSNK1A1, CSNK1A1L, CSNK1D, CSNK1E, CSNK1G1, CSNK2A1, CSNK2A2, CSNK2A3, CSRP2, CSRP3, CSTF1, CSTF2,
CSTF3, CTCF, CTDP1, CTDSP1, CTDSP2, CTDSPL, CTNNB1, CTNNBL1, CTNND1, CTNND2, CTSG, CTTN, CUBN, CUL1, CUL2, CUL3, CUL4A, CUL4B, CUL5, CUL7, CUL9, CUX1, CUX2, CXADR, CXXC1,
CYLD, CYTH1, CYTH2, DAB2, DAB2IP, DAPK1, DAPK3, DARS1, DAW1, DAXX, DAZAP1, DBF4, DBN1, DBNL, DCAF1, DCAF4, DCAF7, DCC, DCLK1, DCLK2, DCTN1, DCTN6, DDB1, DDB2, DDIT3,
DDR1, DDR2, DDX1, DDX17, DDX18, DDX19A, DDX19B, DDX20, DDX21, DDX23, DDX24, DDX27, DDX28, DDX39A, DDX39B, DDX3X, DDX3Y, DDX41, DDX47, DDX5, DDX50, DDX53, DDX54, DDX6, DEDD,
DEF6, DEK, DEPDC1B, DGKA, DGKI, DGKZ, DHX15, DHX16, DHX30, DHX33, DHX37, DHX38, DHX58, DHX8, DHX9, DIAPH1, DIAPH3, DIDO1, DLAT, DLC1, DLG1, DLG2, DLG3, DLG5, DLST,
DLX2, DLX6, DMAP1, DMD, DMPK, DMTF1, DMWD, DNAAF4, DNAAF5, DNAH2, DNAJC7, DNM1, DNM2, DNMT3A, DNMT3B, DNMT3L, DOCK2, DOK1, DPF1, DPF2, DPF3, DSC3, DSG1, DST, DTNB,
DTX2, DTX3L, DTX4, DUSP10, DUSP16, DUSP19, DUSP22, DUSP26, DUSP3, DUSP5, DUSP6, DUSP7, DUSP8, DUSP9, DVL1, DVL2, DVL3, DYNC1H1, DYNC1I1, DYRK1A, DYRK1B, DYRK2, DYRK3, DYRK4, DYSF,
DZIP3, E2F1, E2F2, E2F3, E2F4, ECT2, EDRF1, EED, EEF1B2, EEF1D, EEF1G, EEF2, EEF2K, EFCAB6, EFEMP2, EFNA1, EFNA3, EFNA4, EFNA5, EFNB1, EFNB2, EFTUD2, EGF, EGFR, EGR1,
EHMT1, EHMT2, EIF1AD, EIF1AX, EIF1AY, EIF2AK1, EIF2AK2, EIF2AK3, EIF2AK4, EIF2B5, EIF2S1, EIF2S2, EIF3A, EIF3B, EIF3C, EIF3E, EIF3G, EIF3I, EIF3J, EIF3K, EIF3L, EIF3M, EIF4A1, EIF4A2, EIF4A3,
EIF4B, EIF4G1, EIF4G2, EIF4G3, EIF5, EIF5A, EIF5A2, ELANE, ELAVL1, ELAVL3, ELF4, ELK1, ELK3, ELK4, ELL, ELL3, ELOC, ELP2, EMC2, EN1, ENAH, ENC1, EP300, EP400, EPAS1,
EPB41, EPB41L1, EPB41L3, EPB41L4A, EPB41L5, EPCAM, EPHA1, EPHA2, EPHA3, EPHA4, EPHA7, EPHA8, EPHB1, EPHB4, EPHX2, EPOR, EPRS1, EPS15, EPS8, ERBB2, ERBB3, ERBB4, ERBIN, ERCC3, ERCC6,
ERF, ERG, ERN1, ESR1, ESR2, ESRRA, ESRRB, ESRRG, ESYT1, ETNK2, ETS1, ETS2, ETV3, ETV6, ETV7, EVL, EWSR1, EXOSC1, EXOSC4, EXOSC5, EXOSC6, EXOSC7, EXOSC8, EXOSC9, EZH2,
EZR, F10, F2, F5, FADD, FAF1, FAF2, FANCG, FANCL, FARSA, FAS, FAT1, FBLN1, FBN2, FBXO17, FBXO27, FBXO6, FBXW11, FBXW2, FBXW4, FBXW5, FBXW7, FBXW8, FCGR2A, FCGR2B,
FCGR3A, FCHSD2, FCRL3, FER, FERMT1, FERMT2, FERMT3, FES, FEZF2, FGD2, FGFR1, FGFR2, FGFR3, FGFR4, FGR, FHL1, FHL2, FHL3, FHL5, FHOD3, FIGNL1, FKBP4, FKBP5, FKBP6, FKBP8,
FKBPL, FLG, FLI1, FLNA, FLNB, FLNC, FLT1, FLT3, FLT4, FMNL1, FMR1, FN1, FNBP1, FOS, FOSB, FOSL1, FOSL2, FOXA1, FOXD4L6, FOXG1, FOXH1, FOXJ3, FOXN2, FOXO1, FOXO3,
FOXO4, FOXP1, FOXP2, FRK, FRMD4A, FRS2, FUBP1, FUBP3, FUS, FXR1, FXR2, FYB1, FYCO1, FYN, G2E3, G3BP1, G3BP2, GAB1, GAB2, GABBR1, GABPA, GABPB1, GABPB2, GAN, GAS7,
GATA1, GATA2, GATA3, GATA4, GATAD1, GATAD2A, GATAD2B, GCN1, GEMIN5, GFI1, GHR, GIPC1, GIT1, GIT2, GLI1, GLI2, GLI3, GLIS2, GLRX, GLRX3, GLRX5, GNB1, GNB2, GNB3, GNB4,
GNB5, GNPTG, GOPC, GORASP1, GORASP2, GPATCH8, GPI, GPN1, GPS1, GPX2, GRAP2, GRB10, GRB2, GRB7, GRIP1, GRK2, GRK4, GRK5, GRK6, GRK7, GRWD1, GSK3A, GSK3B, GSS, GSTCD,
GSTK1, GSTM3, GSTM4, GSTP1, GTF2A1, GTF2A1L, GTF2A2, GTF2E1, GTF2E2, GTF2F1, GTF2F2, GTF2H1, GTF2H2, GTF3C2, GTF3C3, GZMA, GZMB, GZMH, GZMK, H1-0, H1-1, H1-10, H1-2, H1-3, H1-4,
H1-5, HACD3, HBP1, HCFC1, HCFC2, HCK, HCLS1, HDAC1, HDAC10, HDAC11, HDAC2, HDAC3, HDAC4, HDAC5, HDAC6, HDAC7, HDAC8, HDAC9, HDLBP, HEATR1, HEATR3, HECTD3, HECW1, HECW2, HELLS,
HERC1, HERC2, HES1, HES4, HES6, HESX1, HGF, HGH1, HGS, HHEX, HIC1, HIF1A, HIF3A, HINFP, HIP1, HIPK1, HIPK2, HIPK3, HIPK4, HIRA, HIRIP3, HLA-B, HLA-DQA1, HLA-DRA, HLA-DRB1,
HLA-DRB3, HLA-DRB4, HLA-DRB5, HLF, HLTF, HLX, HMBOX1, HMG20A, HMG20B, HMGB1, HMGB2, HNF1A, HNF1B, HNF4A, HNRNPA0, HNRNPA1, HNRNPA1L2, HNRNPA2B1, HNRNPA3, HNRNPAB, HNRNPC, HNRNPD, HNRNPDL, HNRNPF, HNRNPH1,
HNRNPH2, HNRNPH3, HNRNPK, HNRNPL, HNRNPLL, HNRNPM, HNRNPR, HNRNPU, HNRNPUL1, HNRNPUL2, HOPX, HOXA1, HOXA11, HOXA2, HOXA3, HOXA5, HOXA9, HOXB7, HOXC10, HOXC8, HOXD4, HP1BP3, HPCA, HPCAL1, HSF1,
HSF2, HSF4, HSP90AA1, HSP90AB1, HSP90B1, HSPB1, HSPB2, HSPB8, HSPBP1, HTATSF1, HTRA2, HTT, HUWE1, IBTK, ICAM1, ID4, IFI16, IFIT1, IFIT2, IFIT3, IFIT5, IFNAR1, IFNAR2, IFNGR1, IFRD1,
IFT25, IFT70A, IGF1R, IGF2BP1, IGF2BP2, IGF2BP3, IGF2R, IGFALS, IGFBP3, IGFBP4, IGFBP5, IGSF21, IGSF8, IKBKB, IKBKE, IKZF1, IKZF2, IKZF3, IKZF4, IL16, IL1RAPL1, IL27RA, IL2RB, IL2RG, IL3RA,
IL6ST, ILK, INF2, ING1, ING2, ING3, ING4, ING5, INO80, INPP5D, INPPL1, INSR, INSRR, INTS7, INTS8, INVS, IPO11, IPO13, IPO4, IPO5, IPO7, IPO8, IPO9, IQGAP1, IQGAP2,
IQGAP3, IRAK1, IRAK2, IRAK3, IRAK4, IRF1, IRF2, IRF3, IRF5, IRF8, IRF9, IRS1, IRS2, IRS4, ISL1, ISX, ITCH, ITGB1BP1, ITGB1BP2, ITK, ITPK1, ITSN1, ITSN2, IVNS1ABP, JADE1,
JAK1, JAK2, JAK3, JDP2, JMY, JUN, JUNB, JUND, JUP, KALRN, KANK1, KANK2, KARS1, KASH5, KAT2A, KAT2B, KAT5, KAT6A, KAT7, KAT8, KATNA1, KBTBD3, KBTBD4, KBTBD7, KCNA4,
KCNA5, KCNA6, KCNB1, KCND2, KCND3, KCNG1, KCNH2, KCNIP3, KCNJ10, KCNJ15, KCNJ2, KCNJ4, KCNS3, KCTD1, KCTD10, KCTD11, KCTD12, KCTD13, KCTD15, KCTD8, KDM1A, KDM2A, KDM2B, KDM4A, KDM4B,
KDM4C, KDM5A, KDM5B, KDM5C, KDM6A, KDM6B, KDR, KEAP1, KERA, KHDRBS1, KHDRBS2, KHDRBS3, KHSRP, KIDINS220, KIF11, KIF1A, KIF1B, KIF1C, KIF20A, KIF26B, KIF2A, KIF2C, KIF3A, KIF3B, KIF5A,
KIF5B, KIF5C, KIFAP3, KIFBP, KIFC3, KIT, KLF1, KLF11, KLF3, KLF4, KLF5, KLF6, KLF9, KLHL1, KLHL10, KLHL13, KLHL14, KLHL15, KLHL20, KLHL22, KLHL23, KLHL25, KLHL26, KLHL29, KLHL31,
KLHL32, KLHL34, KLHL36, KLHL38, KLHL5, KLHL6, KLHL8, KLK3, KLKB1, KMT2A, KMT2C, KMT2D, KMT2E, KPNA1, KPNA2, KPNA3, KPNA4, KPNA6, KPNB1, KRR1, KSR1, KSR2, L1CAM, L3MBTL1, L3MBTL3,
LAMA1, LAMA3, LAMA4, LAMA5, LAMC2, LARP1, LARP4B, LARP7, LASP1, LATS1, LATS2, LCK, LCOR, LCP2, LDLRAP1, LEF1, LGALS1, LGALS3, LGALS3BP, LGALS4, LGALS7, LGALS9, LGR4, LHCGR, LIFR,
LIG1, LIG3, LIG4, LIMA1, LIMD1, LIMK1, LIMK2, LIMS1, LIN28A, LIN28B, LIN7A, LIN7B, LIN7C, LMAN1, LMAN2, LMO3, LMO4, LMO7, LMX1B, LNX2, LONP1, LOXL4, LPCAT1, LPP, LPXN,
LRCH3, LRP1, LRP2, LRPPRC, LRRK1, LRRK2, LRSAM1, LTBP1, LTK, LYL1, LYN, LZTR1, MACF1, MAFA, MAFB, MAFF, MAFG, MAFK, MAGI1, MAGI2, MAGI3, MAK, MALT1, MAOB, MAP2K1,
MAP2K2, MAP2K4, MAP2K5, MAP2K6, MAP2K7, MAP3K1, MAP3K10, MAP3K11, MAP3K12, MAP3K14, MAP3K15, MAP3K2, MAP3K3, MAP3K5, MAP3K6, MAP3K7, MAP3K8, MAP3K9, MAP4K1, MAP4K2, MAP4K4, MAP4K5, MAPK1, MAPK10, MAPK11,
MAPK12, MAPK14, MAPK15, MAPK3, MAPK4, MAPK6, MAPK7, MAPK8, MAPK8IP1, MAPK8IP2, MAPK8IP3, MAPK9, MAPKAPK2, MAPKAPK5, MAPKBP1, MAPRE1, MAPRE2, MAPRE3, MARCHF1, MARCHF2, MARCHF7, MARCHF9, MARK2, MARK4, MARS1,
MAST1, MAST2, MAST3, MATK, MATR3, MAX, MAZ, MCCC2, MCF2, MCM2, MCM4, MCM5, MCM6, MCM7, MCPH1, MCRS1, MDC1, MDM4, MDN1, MECOM, MED16, MEF2A, MEF2C, MEF2D, MELK,
MEOX2, MERTK, MET, METAP2, MEX3C, MGA, MIB1, MICAL3, MICALL2, MID1, MIDEAS, MIER1, MIER2, MIER3, MINK1, MIPEP, MITF, MKI67, MKLN1, MKNK1, MKNK2, MKRN1, MKRN3, MLH1, MLH3,
MLKL, MLLT10, MLX, MLXIP, MLXIPL, MME, MMP1, MMP12, MMP2, MMP26, MMP3, MMP7, MMP8, MMP9, MMRN1, MMS19, MNAT1, MNDA, MNT, MOK, MORF4L1, MOS, MPDZ, MPHOSPH8, MPST,
MRPL43, MRPS25, MRPS5, MRPS9, MRTFA, MRTFB, MSC, MSI2, MSL2, MSN, MST1, MST1R, MSX1, MSX2, MTA1, MTA2, MTA3, MTF2, MTHFSD, MTMR3, MTOR, MTPN, MTREX, MUL1, MUSK,
MVK, MXD1, MXD4, MYB, MYBBP1A, MYBL2, MYC, MYCBP2, MYCL, MYCN, MYD88, MYF6, MYH9, MYL1, MYL12A, MYL4, MYL6, MYL6B, MYL9, MYLIP, MYLK, MYLK2, MYLK3, MYLK4, MYNN,
MYO18A, MYO3B, MYO7A, MYO9A, MYO9B, MYOCD, MYOD1, MYOG, NAA15, NABP2, NACC1, NACC2, NAPA, NAPB, NARS1, NASP, NAV1, NAV2, NBN, NCAM1, NCAM2, NCAN, NCAPD2, NCAPD3, NCAPG,
NCAPG2, NCBP1, NCBP2, NCCRP1, NCK1, NCK2, NCKIPSD, NCOA1, NCOA2, NCOA3, NCOR1, NCOR2, NECAB2, NEDD1, NEDD4L, NEDD9, NEK11, NEK2, NEK3, NEK6, NEK8, NEK9, NELFE, NELL1, NF1,
NF2, NFAM1, NFATC1, NFATC2, NFATC3, NFATC4, NFE2L1, NFE2L2, NFIL3, NFKB1, NFKB2, NFKBIA, NFKBIB, NFKBIE, NFKBIL1, NFX1, NGFR, NGLY1, NHERF1, NHERF2, NHERF4, NHLRC1, NIN, NINL, NIPBL,
NKD2, NKRF, NKX2-1, NKX2-2, NKX2-3, NKX2-5, NKX3-1, NKX3-2, NLK, NLRP1, NLRP12, NLRP2, NLRP3, NLRP4, NLRP7, NMI, NOC2L, NOC4L, NOD1, NOD2, NOL3, NOM1, NOMO1, NOMO2, NOMO3,
NONO, NOS1, NOSTRIN, NOTCH1, NOTCH4, NOVA1, NOX5, NOXA1, NPAS2, NPAS4, NPHP1, NPHP3, NPLOC4, NPR2, NPRL3, NR0B1, NR0B2, NR1D1, NR1D2, NR1H2, NR1H3, NR1H4, NR1I2, NR1I3, NR2C1,
NR2C2, NR2E1, NR2E3, NR2F1, NR2F2, NR2F6, NR3C1, NR3C2, NR4A1, NR4A2, NR4A3, NR5A1, NR5A2, NR6A1, NRDE2, NRP1, NRXN3, NSD1, NSD2, NSD3, NSF, NSFL1C, NTPCR, NTRK1, NTRK2,
NTRK3, NUAK1, NUAK2, NUCB1, NUCLEOLIN, NUDC, NUDCD2, NUDCD3, NUMB, NUMBL, NUP133, NUP153, NUP50, NUP62, NXF1, NXF2, NXNL1, OBSL1, OCLN, ODAD4, OGT, OSBP, OSBPL8, OTUB1, OTUD5,
OTUD6B, OTUD7A, P3H1, P3H4, P4HA1, P4HB, PA2G4, PABPC1, PABPC3, PABPC4, PABPN1, PACSIN1, PACSIN2, PACSIN3, PADI4, PAFAH1B1, PAICS, PAK1, PAK1IP1, PAK2, PAK4, PAK5, PAK6, PALB2, PALS2,
PAN2, PAPPA2, PARD3, PARD6A, PARP1, PARP10, PASK, PATZ1, PAX3, PAX5, PAX9, PAXIP1, PBK, PBRM1, PBX1, PBX2, PCBP1, PCBP2, PCBP3, PCDH17, PCDHA4, PCDHB8, PCDHGC3, PCGF1, PCGF2,
PCGF3, PCGF5, PCGF6, PCSK1, PDCD11, PDCD4, PDCD6, PDGFRA, PDGFRB, PDIA4, PDIA5, PDIA6, PDIK1L, PDK2, PDLIM1, PDLIM2, PDLIM3, PDLIM4, PDLIM7, PDPK1, PDS5A, PDS5B, PDZD11, PDZD2, PDZK1,
PEA15, PECAM1, PEG3, PER2, PES1, PEX2, PEX7, PGM1, PGM2, PGR, PHC1, PHC2, PHF1, PHF10, PHF12, PHF20, PHF20L1, PHF21A, PHF23, PHF8, PHIP, PHKG2, PHLDA3, PHLDB2, PHLDB3,
PHLPP1, PHLPP2, PHOX2A, PHYHIP, PI4KA, PIAS1, PIAS2, PIAS3, PIAS4, PICK1, PIDD1, PIK3C2A, PIK3C3, PIK3CA, PIK3CB, PIK3CG, PIK3R1, PIK3R2, PIK3R3, PIM1, PIM2, PIN1, PIN4, PINX1, PIP4K2B,
PIP5K1A, PIP5K1C, PITPNM1, PJA1, PJA2, PKD1, PKD1L3, PKD2, PKMYT1, PKN1, PKN2, PKP2, PKP4, PLA2G4A, PLA2G4B, PLAA, PLAG1, PLAGL1, PLAT, PLAU, PLCB1, PLCE1, PLCG1, PLD1, PLD2,
PLEC, PLEKHA5, PLEKHA6, PLEKHA7, PLEKHF2, PLEKHM1, PLEKHO1, PLG, PLK1, PLK3, PLP2, PLRG1, PLS3, PLXNA1, PLXNB1, PLXND1, PML, PMS1, PNKP, POGK, POGZ, POLL, POLR2G, POT1, POTEF,
POU1F1, POU2F1, POU2F2, POU4F2, POU5F1, PPARA, PPARD, PPARG, PPARGC1A, PPFIA1, PPFIA4, PPFIBP1, PPID, PPIL2, PPIL4, PPP1R12A, PPP1R12B, PPP1R12C, PPP1R13L, PPP1R8, PPP1R9B, PPP2R1A, PPP2R1B, PPP2R2A, PPP2R2B,
PPP2R2D, PPP2R5A, PPP2R5B, PPP2R5C, PPP3R1, PPP4R1, PPP5C, PRAM1, PRDM1, PRDM2, PRDM4, PRDM5, PRDM6, PRDX1, PRDX2, PRDX3, PRDX4, PRDX6, PREB, PREX1, PRKAA1, PRKAA2, PRKACA, PRKACB, PRKCA,
PRKCB, PRKCD, PRKCE, PRKCG, PRKCH, PRKCI, PRKCQ, PRKCSH, PRKCZ, PRKD1, PRKD2, PRKDC, PRKG1, PRKG2, PRKX, PRMT2, PRMT3, PROC, PROP1, PROS1, PROX1, PRP4K, PRPF19, PRPF3, PRPF4,
PRPF6, PRRX1, PRSS3, PRTN3, PSKH1, PSKH2, PSMA1, PSMA2, PSMA3, PSMA4, PSMA5, PSMA6, PSMA7, PSMC1, PSMC2, PSMC3, PSMC4, PSMC5, PSMC6, PSMD1, PSMD10, PSMD11, PSMD2, PSMD3, PSMD6,
PSMD9, PSME4, PSTPIP1, PTBP1, PTBP2, PTEN, PTGES2, PTGES3, PTK2, PTK2B, PTK6, PTK7, PTP4A3, PTPN1, PTPN11, PTPN12, PTPN13, PTPN14, PTPN2, PTPN21, PTPN22, PTPN3, PTPN5, PTPN6, PTPN7,
PTPRB, PTPRE, PTPRF, PTPRG, PTPRJ, PTPRK, PTPRM, PTPRO, PTPRR, PTPRU, PTPRZ1, PUF60, PUM1, PVR, PXN, PYCARD, PYGO1, QKI, RAB11FIP5, RABGAP1, RACGAP1, RACK1, RAD17, RAD51, RAD54L2,
RADIL, RADX, RAE1, RAF1, RAG1, RAI1, RAI14, RALBP1, RALY, RALYL, RANBP1, RANBP2, RANGAP1, RAPGEF2, RAPGEF6, RAPSN, RARA, RARG, RASA1, RASGRF1, RASGRP1, RAVER1, RBBP4, RBBP5, RBBP6,
RBBP7, RBCK1, RBFOX2, RBM10, RBM12, RBM14, RBM15, RBM15B, RBM17, RBM23, RBM25, RBM26, RBM28, RBM33, RBM39, RBM4, RBM41, RBM42, RBM7, RBM8A, RBMS2, RBMX, RBMY1A1, RBMY1F, RBPJ,
RBPMS, RBPMS2, RBX1, RCBTB1, RCBTB2, RCHY1, RCN1, RCN2, RCOR1, RCOR2, RCOR3, RDX, RECQL4, RECQL5, REL, RELA, RELB, REPIN1, REPS1, REPS2, RERE, REST, RET, REV1, RFC1,
RFC2, RFC3, RFC4, RFC5, RFFL, RFWD3, RFX1, RFX4, RFX5, RGPD5, RGS12, RGS14, RGS19, RGS3, RGS6, RGS7, RGS9, RHOBTB1, RHOBTB2, RHOT1, RHOXF1, RHPN2, RIC8A, RICTOR, RIF1,
RIGI, RIMS1, RIMS2, RIMS4, RIN3, RING1, RIOK2, RIPK1, RIPK2, RIPK3, RLIM, RMDN3, RNF10, RNF11, RNF111, RNF113B, RNF115, RNF125, RNF126, RNF128, RNF130, RNF135, RNF138, RNF139, RNF14,
RNF141, RNF146, RNF168, RNF181, RNF185, RNF187, RNF19B, RNF2, RNF20, RNF220, RNF25, RNF31, RNF32, RNF34, RNF39, RNF40, RNF5, RNF7, RNF8, RNGTT, RNPS1, ROBO2, ROBO4, ROCK1, ROCK2,
ROR2, RORA, ROS1, RPA1, RPA2, RPA3, RPAP3, RPL23A, RPL8, RPS11, RPS16, RPS2, RPS23, RPS24, RPS28, RPS3, RPS6KA1, RPS6KA2, RPS6KA3, RPS6KA4, RPS6KA5, RPS6KA6, RPS6KB1, RPS6KB2, RPS6KC1,
RPS6KL1, RPTOR, RREB1, RRP12, RRP9, RSF1, RUFY1, RUFY2, RUNX1, RUNX2, RUNX3, RUVBL1, RUVBL2, RWDD3, RXRA, RXRB, RXRG, RYBP, RYK, RYR2, RYR3, S100A1, S100A11, S100A2, S100A4,
S100A6, S100A7, S100A8, S100A9, S100B, SACS, SAFB, SAFB2, SAG, SALL1, SAMD3, SAMHD1, SAMSN1, SARNP, SART3, SATB1, SATB2, SCAF11, SCML2, SCO2, SCRIB, SCYL2, SDCBP, SDF4, SDK1,
SEC13, SEC22B, SEC31A, SEC31B, SETD1A, SF1, SF3A2, SF3A3, SF3B1, SF3B2, SF3B3, SF3B4, SF3B6, SFMBT1, SFPQ, SGK1, SGK2, SGK3, SGTA, SH2B2, SH2B3, SH2D1A, SH2D3C, SH2D4A, SH3BGRL2,
SH3BP1, SH3BP2, SH3BP4, SH3GL1, SH3GL2, SH3GL3, SH3GLB1, SH3GLB2, SH3KBP1, SH3RF1, SH3RF2, SHANK1, SHANK3, SHARPIN, SHB, SHBG, SHC1, SHOX, SIM1, SIM2, SIRPA, SIRT1, SIRT2, SIRT5, SIRT6,
SIRT7, SIX3, SIX6, SKIC2, SKIC8, SKP1, SLA, SLA2, SLAMF6, SLC16A1, SLC18A2, SLC25A12, SLC25A13, SLC2A1, SLC2A12, SLC2A4, SLC4A1AP, SLIRP, SLIT2, SLITRK6, SLMAP, SLU7, SMAD1, SMAD2, SMAD3,
SMAD4, SMAD5, SMAD7, SMAD9, SMARCA1, SMARCA2, SMARCA4, SMARCA5, SMARCAD1, SMARCC1, SMARCC2, SMARCD1, SMARCD2, SMARCD3, SMARCE1, SMC1A, SMC2, SMC3, SMC4, SMG1, SMTN, SMURF1, SMURF2, SMYD2, SNAI1,
SNAI2, SNAI3, SNAP23, SNAP25, SNAP29, SNCAIP, SNIP1, SNRK, SNRNP200, SNRNP35, SNRNP40, SNRNP70, SNRPA, SNRPA1, SNRPB2, SNTA1, SNTB1, SNTB2, SNX33, SNX9, SOCS1, SOCS2, SOCS6, SORBS1, SORBS2,
SORBS3, SORL1, SOS1, SOS2, SOX10, SOX17, SOX18, SOX2, SOX4, SOX5, SOX6, SOX8, SP1, SP100, SP2, SP3, SPAG9, SPECC1, SPEG, SPEN, SPI1, SPIB, SPOP, SPTA1, SPTAN1,
SPTB, SPTBN1, SPTBN4, SRC, SRCAP, SREBF1, SREBF2, SREK1, SRF, SRGAP2, SRGAP3, SRI, SRP54, SRP68, SRP72, SRPK1, SRPK2, SRPK3, SRRM1, SRSF1, SRSF10, SRSF11, SRSF12, SRSF2, SRSF3,
SRSF4, SRSF5, SRSF6, SRSF7, SRSF8, SRSF9, SSB, SSBP1, SSRP1, SSX2, SSX3, ST13, ST7, STAB2, STAG1, STAG2, STAG3, STAM2, STARD13, STAT1, STAT2, STAT3, STAT4, STAT5A, STAT5B,
STAT6, STIP1, STK11, STK16, STK25, STK26, STK3, STK32B, STK32C, STK33, STK36, STK38, STK38L, STK39, STK4, STRADA, STRAP, STRN, STRN3, STRN4, STUB1, STX11, STX12, STX16, STX19,
STX1A, STX4, STX5, STX6, STX8, STXBP5, STYK1, SUB1, SUGP1, SUGP2, SUGT1, SUPT16H, SUPT6H, SUV39H1, SUZ12, SYK, SYMPK, SYN1, SYNCRIP, SYNE2, SYNJ1, SYP, SYT1, SYT4, SYT7,
SYTL2, SYTL4, SYVN1, TAB2, TAF1, TAF1C, TAF2, TAF5, TAF5L, TAGLN2, TAL1, TAOK3, TAP1, TARDBP, TAX1BP3, TBC1D4, TBC1D9B, TBCB, TBCD, TBK1, TBL1X, TBL1XR1, TBL2, TBP, TBX2,
TBX3, TBX5, TBX6, TCF12, TCF20, TCF21, TCF25, TCF3, TCF4, TCF7, TCF7L1, TCF7L2, TEC, TEP1, TERF1, TERF2IP, TESK1, TESK2, TFAM, TFAP2A, TFAP2B, TFAP2C, TFAP4, TFCP2, TFDP1,
TFE3, TFEB, TFEC, TFIP11, TGFB1I1, TGFBR1, TGFBR2, TGIF1, TGIF2, TGM2, THAP11, THBS1, THOC1, THRA, THRB, THY1, TIA1, TIAL1, TIAM1, TIE1, TIMM50, TINAG, TJP1, TJP2, TLE1,
TLE2, TLE4, TLE5, TLN1, TLX2, TMEM63A, TNFAIP1, TNFAIP3, TNFRSF1A, TNFRSF25, TNIK, TNK1, TNK2, TNKS, TNKS2, TNNC1, TNNI3K, TNPO1, TNPO2, TNPO3, TNRC6B, TNS1, TNS3, TNXB, TOLLIP,
TOMM34, TOMM70, TONSL, TOP2A, TOP2B, TOPBP1, TOPORS, TOX3, TOX4, TP53, TP53BP1, TP53BP2, TP53RK, TP63, TP73, TPPP, TRA2A, TRA2B, TRADD, TRAF1, TRAF2, TRAF3, TRAF4, TRAF5, TRAF6,
TRAFD1, TRERF1, TRIB3, TRIM10, TRIM13, TRIM16, TRIM2, TRIM21, TRIM22, TRIM24, TRIM25, TRIM26, TRIM27, TRIM28, TRIM29, TRIM31, TRIM32, TRIM33, TRIM36, TRIM37, TRIM39, TRIM41, TRIM46, TRIM49, TRIM54,
TRIM55, TRIM56, TRIM59, TRIM6, TRIM63, TRIM65, TRIM69, TRIM7, TRIM73, TRIM74, TRIM8, TRIOBP, TRIP10, TRIP12, TRIP13, TRIP6, TRMT1L, TRPC1, TRPC5, TRPV4, TRRAP, TSC2, TSG101, TSPOAP1, TSSK1B,
TSSK2, TSSK3, TSSK6, TTBK2, TTC27, TTC3, TTC33, TTC4, TTC5, TTC9C, TTF2, TTI1, TTI2, TTK, TUT1, TUT4, TWIST1, TWIST2, TXN, TXNDC17, TXNDC5, TXNIP, TXNL4B, TXNRD1, TYK2,
TYRO3, U2AF1, U2AF2, U2SURP, UBASH3B, UBE2A, UBE2B, UBE2C, UBE2D1, UBE2D2, UBE2D3, UBE2D4, UBE2E1, UBE2E2, UBE2E3, UBE2F, UBE2H, UBE2I, UBE2J1, UBE2K, UBE2L3, UBE2M, UBE2N, UBE2Q1, UBE2Q2,
UBE2R2, UBE2S, UBE2V1, UBE2V2, UBE4B, UBR1, UBR2, UBTF, UBXN2A, UBXN7, UFC1, UHRF1, UHRF2, ULK1, ULK2, UNC119, UNC13B, UNC45A, UNC45B, UNC5CL, UNKL, UPF2, UPF3A, UPF3B, USF1,
USF2, USP10, USP11, USP13, USP14, USP15, USP16, USP19, USP2, USP20, USP21, USP22, USP24, USP28, USP29, USP3, USP31, USP32, USP33, USP36, USP37, USP39, USP4, USP42, USP45,
USP47, USP49, USP5, USP50, USP7, USP8, USP9X, USP9Y, USPL1, UTP15, UTP18, UTRN, UTY, VAMP1, VAMP2, VAMP4, VAMP5, VAMP7, VAMP8, VARS1, VASP, VAV1, VAV3, VCAM1, VCP,
VCPIP1, VDR, VENTX, VHL, VPS11, VPS37A, VPS41, VPS4A, VRK1, VRK2, VSX2, VTI1A, VTI1B, VTN, WAPL, WAS, WASL, WDHD1, WDR1, WDR13, WDR18, WDR26, WDR33, WDR36, WDR4,
WDR44, WDR48, WDR5, WDR55, WDR62, WDR70, WDR77, WDR82, WDR83, WEE1, WIPF1, WIPF2, WIPI1, WIZ, WNK4, WRAP73, WRN, WRNIP1, WSB2, WT1, WTIP, WWP1, WWP2, XAB2, XBP1,
XIAP, XPO1, XPO5, XPO6, XPO7, XPOT, XRCC1, XRCC6, XRN2, YAF2, YARS1, YBX1, YBX3, YES1, YTHDC2, YY1, ZAP70, ZBP1, ZBTB1, ZBTB16, ZBTB17, ZBTB18, ZBTB2, ZBTB20, ZBTB24,
ZBTB25, ZBTB33, ZBTB40, ZBTB49, ZBTB6, ZBTB7A, ZBTB7B, ZC3H7A, ZC3H7B, ZCCHC10, ZCCHC17, ZDHHC17, ZEB1, ZEB2, ZFC3H1, ZFHX3, ZFP1, ZFP28, ZFP91, ZFPM2, ZFR, ZFTRAF1, ZFYVE9, ZGPAT, ZHX1,
ZHX2, ZHX3, ZKSCAN8, ZMIZ1, ZMIZ2, ZMYND11, ZMYND8, ZNF10, ZNF106, ZNF121, ZNF148, ZNF197, ZNF207, ZNF212, ZNF215, ZNF217, ZNF232, ZNF235, ZNF24, ZNF251, ZNF266, ZNF281, ZNF318, ZNF326, ZNF331,
ZNF333, ZNF334, ZNF33B, ZNF346, ZNF366, ZNF382, ZNF385A, ZNF395, ZNF398, ZNF420, ZNF423, ZNF436, ZNF444, ZNF451, ZNF461, ZNF480, ZNF490, ZNF512B, ZNF514, ZNF516, ZNF521, ZNF569, ZNF579, ZNF581, ZNF587,
ZNF592, ZNF609, ZNF610, ZNF667, ZNF668, ZNF687, ZNF71, ZNF74, ZNF76, ZNF768, ZNF787, ZNF790, ZNF823, ZNF827, ZNF829, ZNF83, ZNRF1, ZPBP, ZRANB2, ZRSR2, ZSCAN31, ZYX
